# glycylpeptide N-tetradecanoyltransferase activity

Organism: Saccharomyces cerevisiae S288C
Source: Gene Ontology annotations
Aspect: molecular function
Evidence codes: EXP inferred from experiment; IBA biological aspect of ancestor; IEA electronic annotation; IMP mutant phenotype

Catalysis of the reaction: tetradecanoyl-CoA + glycyl-peptide = CoA + N-tetradecanoylglycyl-peptide.

Genes annotated directly (1):
- NMT1 (glycylpeptide N-tetradecanoyltransferase NMT1): enables, EXP PMID:11478885; EXP PMID:3106975; EXP PMID:8430078; IMP PMID:8955162; 2 more

Identifier: GO:0004379
Synonyms: N-myristoyltransferase activity
Parent terms: is a myristoyltransferase activity
